GO term: regulation of attachment of spindle microtubules to kinetochore
Species: Xenopus tropicalis
Database: Gene Ontology annotations
Description: Any process that modulates the frequency, rate or extent of the attachment of spindle microtubules to the kinetochore.
Identifier: GO:0051988
Synonyms: regulation of kinetochore-microtubule attachment
Parent terms: is a regulation of cell cycle process
Regulates: regulates attachment of spindle microtubules to kinetochore
Child terms with annotated genes: positive regulation of attachment of spindle microtubules to kinetochore (1)
Aspect: biological process
Evidence codes: IBA biological aspect of ancestor; IEA electronic annotation

Genes annotated directly (2):
- knstrn (kinetochore localized astrin (SPAG5) binding protein): acts upstream of or within, IEA | involved in, IBA
- spag5 (sperm associated antigen 5): acts upstream of or within, IEA

Further genes annotated to more specific terms (1):
- rcc2 (regulator of chromosome condensation 2)
